atf4dependent
Homo sapiens, Harmonizome dataset GeneRIF Biological Term Annotations

Set type: biological term
Association: gene-biological term associations from literature-supported statements describing functions of genes
Measurement: association by literature curation

Genes (11):
- TRIB3 (tribbles pseudokinase 3)
- AKT1 (AKT serine/threonine kinase 1)
- TWIST2 (twist family bHLH transcription factor 2)
- ELK1 (ETS transcription factor ELK1)
- TWIST1 (twist family bHLH transcription factor 1)
- ATF4 (activating transcription factor 4)
- VEGFA (vascular endothelial growth factor A)
- KDM6B (lysine demethylase 6B)
- DDIT3 (DNA damage inducible transcript 3)
- TNFRSF10B (TNF receptor superfamily member 10b)
- RPS6KA1 (ribosomal protein S6 kinase A1)
